Organism: Mus musculus
Source: Rat Genome Database disease ontology annotations
Evidence codes: IAGP association of genotype and phenotype; ISO sequence orthology

Genes annotated directly (1):
- Serpinh1 (serine (or cysteine) peptidase inhibitor, clade H, member 1): IAGP from MouseDO; ISO from ClinVar PMID:25510505 | susceptibility, ISO from OMIM

Disease: osteogenesis imperfecta type 10
An osteogenesis imperfecta that has material basis in mutation in the SERPINH gene on chromosome 11q13.
Identifier: DOID:0110346
Synonyms: OI10; OI, type X; osteogenesis imperfecta type X
Parent terms: is a autosomal recessive disease; is a osteogenesis imperfecta
